Organism: Homo sapiens
Source: Harmonizome dataset TargetScan Predicted Conserved microRNA Targets
Set type: microRNA
Association: target gene-microRNA associations predicted using conserved miRNA seed sequences
Measurement: association by computational motif search

Genes (543):
CHRNB2, PCDH18, MAP1B, KMO, DPF3, SEPSECS, SEC13, ZMYND11, FAM120A, SERP1, GCA, FOXL2NB, PGM3, PKIA, CX3CR1, UPK1B, MEX3C, MBD2, LAPTM4A, DIAPH1, PGM5, KANSL1, CRCP, APOBEC4, RAB33A,
ARF1, EIF1B, HASPIN, PELP1, MYLIP, MEF2C, PDE4D, SPRED1, OTUD1, CACYBP, AGO3, C9, SFR1, TMEM50B, SMARCA1, CPM, SVEP1, CD40LG, CNIH1, PEDS1-UBE2V1, ZFP64, SHQ1, EMC4, UBE2V1, PRR5L,
NCAM1, ANXA11, PYGO2, TWIST1, ABCD2, SRSF4, PDCL, SEC11A, CWC15, KRT86, MCC, PGBD5, HSD17B11, NRROS, CNRIP1, ZNF706, SMYD1, ARID4B, ATP6V0D2, TTC17, WAC, CRACDL, PCYT1B, PCSK1, CRKL,
VMA22, NIPBL, RBM4B, CBX5, USP37, KCNIP1, NTRK3, TYRO3, BBC3, MXD1, NAV2, NDC1, LAMC2, DLGAP1, ERH, RGS5, ABLIM3, CHD6, SLC18A2, SMG6, HAND2, SH3GL2, TRAPPC3, ZIC3, NHEJ1,
UBE2A, TBC1D12, FECH, PHRF1, EMP2, ZC3H12C, COL5A1, BRAP, KCNMA1, HLA-DQB2, HDLBP, DKK2, CNGB1, ABCA5, SLITRK4, ZNF207, PLIN1, MICAL2, CDH8, TNFRSF9, TENM3, SYNCRIP, CHCHD7, RBMXL1, STK25,
DCAF7, PCLO, SH3PXD2B, SDK2, SEZ6, NOS3, LMO4, ENSA, NIPAL4, IL10, RAB3GAP2, AGPAT5, ARK2N, HOMER2, PAIP1, SOX13, TCF20, SP100, C2orf69, FXYD6, CHD9, TARS3, CDKN1B, TXNDC15, PBRM1,
TCF7L2, VEGFA, ARPIN-AP3S2, AP3S2, MSI1, AP1G1, ZFHX3, SMAD2, ATP6V1A, CREB3L2, FBXO34, GREM2, TSC1, CD164, SUPT7L, PPFIBP1, GMFB, DIP2B, HTR3A, MSANTD4, NR4A2, FAM3A, DGAT2L6, KRTAP11-1, SHC4,
ADAMTS6, ATP7A, PFN2, HLF, GOSR1, WFIKKN2, SPPL3, SORCS1, WWC3, FCRL3, CBX6, ERLIN2, PLP1, ZNF704, IKZF1, MAT2A, SFN, FNBP1L, AGO1, ZBTB18, SAP30L, ABAT, RANBP9, AAR2, EFNB3,
FBXL20, MEIS1, CAPSL, OGFOD1, NEUROD1, ADCY6, DGKD, LAMTOR3, MFAP3L, UBN2, USP36, CFAP97, TFAM, SEMA3A, FAM135B, VOPP1, IGFBP4, PURA, NHERF2, CS, ZNF148, PALM2AKAP2, GFRA1, GRIK2, UBFD1,
KLHL24, UBN1, ADNP2, PTPN14, NCEH1, ATG4C, TFAP2A, FAM76B, COL4A6, RAP1B, PRMT6, RBM18, MESD, ATP5F1B, PBX3, TM4SF1, DCP1A, AHR, ACAN, TSPOAP1, LMO1, FKBP7, ANKRD17, SLC25A12, MID2,
NEUROD2, IGSF1, CNOT6L, FOXO1, CCDC71L, BCL11A, MAP3K1, DLL4, PRMT2, KIAA1549, ELAPOR1, SETD1B, NIP7, CDK13, EIF4E, TMTC3, RAB38, SLC44A5, SF3B2, TMPRSS2, RAVER2, NREP, PABIR2, HOXB3, FUNDC2,
AKIRIN1, YEATS2, GPATCH8, NEGR1, SSR3, MAPKAP1, RSKR, DLG2, AKR1D1, KMT2D, SBNO1, FAM181A, ACTR2, LRATD2, EID1, TRMT1L, FOXM1, PTDSS1, NR5A1, PHAF1, SLCO2B1, SCRN1, CSNK1E, TMEM250, SF3B3,
SYT13, CISD3, NAPG, ZNF641, ERP44, TIGD3, MMP16, SP3, FAM81A, ADCY5, ANGEL2, FRMD4A, COX15, EHD1, TGFBR3, PLXNA4, ITSN2, UBE2G1, BIK, CELF1, RASGRF1, MNT, NHSL1, TANC2, KMT5A,
CDC42SE2, AGPAT3, CEP170, PTPN7, SIK1, RBM22, RTKN2, AK2, POLR2F, ERBB4, C12orf42, RND2, RIPOR2, KIAA1671, SLC16A9, SENP1, FBXO45, HS2ST1, PPM1H, CDK17, TNRC6B, TCF12, SHISA6, SPRY3, MYRF,
MTF1, SPATA3, MYPN, PPARA, CEP85L, MAP3K9, WIZ, IGF2BP2, MFSD8, ARHGAP23, RPRD1A, TRPM7, POLDIP3, CMTM6, UNC5D, PHF21A, WAPL, TBL1X, LRFN2, GABPA, HNRNPA3, AQP1, PLPPR5, NOCT, CLDN18,
FBXW11, SECISBP2L, LRRC19, ZNF865, OTUD4, CEP41, HDAC8, SMYD4, GPM6B, RBM12B, RTF1, RABEP1, MYBL1, SPARC, ZNF664, DZIP1, PPARGC1B, BLTP3A, SLC6A4, MARCHF1, SCRT2, RAB1A, SLC17A7, RUMY4, MVB12B,
RBFOX2, DDHD1, PCDHA1, PCDHA7, PCDHA13, DIO1, PCDHA2, PCDHA5, PCDHA6, PCDHA11, PCDHA9, POLN, PCDHA12, PCDHA4, PCDHA8, PCDHAC2, PCDHA10, PCDHA3, NCDN, PCDHAC1, PRICKLE2, ZEB1, KCNJ13, CBL, CAMKK2,
GALNT2, FZD4, PLA2G2D, CMTR1, ARNT, MTCP1, MGA, SRSF2, EDIL3, ASL, TSPAN31, HAPSTR1, ADAMTS5, CTNNA1, AAK1, TNS1, PURB, CDK5R1, SPTY2D1, FNDC5, BRD3, SLC8A2, DGKB, PRDM16, RAB43,
ISY1-RAB43, ULK2, NFIB, NOL4L, NUCKS1, KRT80, TFRC, NFAM1, DSEL, DCAF16, OCLN, DDX3X, CHTF8, CHIC1, RBMS1, BNC2, SHISA9, SETD1A, UBE2J1, SYT11, SPART, NDST1, NFIA, DOLPP1, PIK3R1,
LGI2, DIO2, SRCIN1, LCNL1, PAQR7, PEDS1, RORA, ANKRD40, NLGN4X, SLC6A17, ZBTB47, DUSP16, BCL2L11, HTR2C, ATP2B4, CSRNP3, VSIG10, SCN2B, CREBZF, SRSF1, SH3PXD2A, ST6GAL1, ADARB2, SLC5A3, MCTS1,
TMCC1, GLYR1, TGFA, ADAT2, LRP8, PCGF3, TSHZ2, IL21R, VPS53, SLC12A4, ATP9A, PAIP2B, TCF4, CPLX2, PABIR1, DGKG, ZMAT3, RALGAPB, CREB5, CADM3, KY, FBXO32, DCLK1, JADE1, ARFGEF3,
ELFN2, SSX2IP, PHF24, APBB2, DGKE, THRB, MICAL3, HIPK2, BTG1, TNFSF15, SRL, TENM4, SLC6A6, STIMATE, IPO9, EPB41L5, KLF13, STX1B

Gene set: hsa-miR-4261
Link: http://www.targetscan.org/cgi-bin/targetscan/vert_70/targetscan.cgi?mirg=hsa-miR-4261
